cell cycle progression in metaphase: decreased duration
Saccharomyces cerevisiae S288C, Saccharomyces Genome Database phenotype annotations

Progression of cells through metaphase during M phase of the mitotic cell cycle.

Genes whose perturbation gives this phenotype (1):
- CLN3 (cyclin CLN3): overexpression, classical genetics, alpha factor block release, decreased duration of metaphase in synchronized cells released from a G1 phase arrest where expressi PMID:38231863
